Organism: Homo sapiens
Source: GTRD 20.06
Method: at least one ChIP-seq meta-cluster of the factor in the promoter, -1000 to +100 bp from the transcription start site

Bound genes (248):
AC002310.4, AC005523.1, AC011468.5, AC022154.1, AC093249.2, AC113347.4, AC126768.1, AC126768.2, ACSM1, AKT1S1, AL357673.2, AL672277.1, AL691403.2, ANAPC7, ARAP3, ARHGEF1, ARHGEF5, ARSA, ATE1, ATG4B, ATP13A1, ATP8A2, B9D2, BCAN-AS2, BCL7A,
BCL9, BRSK1, BSCL2, C1orf174, C2CD2L, CABIN1, CACNA1D, CAMKMT, CAMLG, CARD10, CARD8, CASC3, CCDC124, CCDC167, CCDC174, CCN1, CDC42EP4, CDC45, CDK5RAP2, CENPL, CHFR, CIMIP5, CLK1, COBL, CPEB4,
CRADD, CRAT, CXXC1, DARS2, DAXX, DAZAP1, DEDD, DIO3OS, DISP1, DPAGT1, DYNC2I2, ECH1, EIF4G2, ENSG00000196741, ENSG00000215418, ENSG00000226864, ENSG00000236617, ENSG00000239523, ENSG00000247199, ENSG00000252839, ENSG00000254067, ENSG00000261459, ENSG00000262651, ENSG00000277602, ENSG00000279988,
ENSG00000280247, ENSG00000280388, EPIST, EXOSC2, EXOSC3, FAM117A, FARSA, FBXL19, FBXO31, FBXO38, FCHSD2, FEM1A, FGF10, FGF10-AS1, FIZ1, FLJ33534, FOXA2, FTSJ3, FUZ, GAP43, GCC1, GCDH, GFI1B, GHITM, GNAS,
HACD2, HCFC1, HMOX1, HNRNPUL1, HSPBP1, IMP4, INHA, IPO8, KAT7, KCNH2, KCNIP2, KCNQ2, KIAA1143, KIF15, KIRREL2, KLHDC9, KLHL6, KNL1, KNSTRN, KRTAP4-5, LCNL1, LEMD2, LOC100419641, LOC101928053, LRRC37B,
LRRC41, LTF, MAP1LC3B, MAP3K13, MED25, Metazoa_SRP, METTL3, MIR3124, MIR4314, MIR4456, MKKS, MORF4L1, MRPL52, NAPEPLD, NCR3, NDRG3, NELFA, NKX6-3, NOP53, NPBWR1, NR3C1, NRSN2, NRSN2-AS1, NSD2, OBSL1,
ODAD3, OXSR1, PCIF1, PFKFB4, PLA2G6, PNPLA6, POGLUT1, POLR1A, PREPL, PRKCSH, PRPSAP1, PRR14, PSMB5, PSMB6, PSMC5, PTBP1, PTP4A2, PTPA, RAB7A, RACK1, RICTOR, RIMBP3, RIMBP3B, RNF220, RPAP3,
RPL13A, RPS11, RPS19P1, RRM1, SCYL3, SFSWAP, SH3BP5L, SHLD1, SLC16A5, SLC7A7, SLMAP, SLX4IP, SNORD95, SNX16, SPACA3, SPHK2, SPTBN4, SRFBP1, STAT6, STRIP1, SZRD1, TACO1, TBC1D17, TBL3, TCP11L1,
TFAP4, TGM2, THAP4, TM9SF4, TMCC2, TMED10, TMEM187, TMEM39A, TOMM40L, TOR1A, TPGS1, TSC22D4, TUBA1A, TUBA1C, TXNDC15, TYW2, UFD1, UQCRH, USP31, VMA22, VPS35L, XPO6, YJU2, YWHAE, Y_RNA,
ZBED5, ZBED5-AS1, ZFP37, ZMYM3, ZNF175, ZNF300, ZNF350, ZNF41, ZNF432, ZNF484, ZNF524, ZNF577, ZNF585A, ZNF613, ZNF614, ZNF615, ZNF649, ZNF649-AS1, ZNF747, ZNF747-DT, ZNF764, ZNF785, ZNF81

Factor: MCM3 (minichromosome maintenance complex component 3)
